Set: blood cells
Species: Homo sapiens
Database: Harmonizome dataset GAD Gene-Disease Associations
Description: disease cluster belonging to disease group hematological (Genetic Association Database)
Set type: disease
Association: gene-disease associations curated from genetic association studies
Measurement: genetic association by data aggregation from genome-wide association and other genetic association studies

Genes (25):
STAMBPL1, BBS9, PTPRM, FCRL5, MGAT4C, HDAC9, SLC17A1, RHOBTB1, NXPH1, STK10, SCHIP1, RNF150, IL1R1, HRG, PTPN14, LIPM, TASOR, ADD1, DECR1, SYT9, DACH2, NREP, PCDH11X, BPGM, FMN2
